Organism: Sus scrofa
Source: Gene Ontology annotations
Aspect: cellular component
Evidence codes: IBA biological aspect of ancestor; IEA electronic annotation; ISS sequence or structural similarity

Genes annotated directly (5):
- ADCYAP1 (adenylate cyclase activating polypeptide 1): is active in, IBA
- FYN (FYN proto-oncogene, Src family tyrosine kinase): located in, ISS; IEA
- GIGYF2 (GRB10 interacting GYF protein 2): is active in, IBA | located in, IEA
- RACK1 (receptor for activated C kinase 1): located in, ISS; IEA
- TH (tyrosine hydroxylase): is active in, IBA | located in, IEA

Genes annotated directly: located in, IEA (57):
A0A4X1TFD6 AMIGO1 ASTN2 ATOH7 AZIN2 CACNA1C CDK5R1 CIB1 CIB3 CIB4 CPLX1 CPLX2 CPNE5 CPNE6 CRMP1 CTNND2 DBNL DIP2B ELAVL4 ENO2 EPM2A FCHSD1 FMR1 G3BP1 GAP43
GLRA1 HDAC6 KCNA1 KCNB2 KCND2 KCNK1 KLHL24 LRIT3 LRRK2 MYO1D NAV2 NEURL1 NEUROG1 NGFR PI4K2A PTPRF RGS8 RNF112 RTN4R RTN4RL1 RTN4RL2 SCN1B SHTN1 SIRT2 SMN1
SORCS2 SYAP1 TMEM100 TMEM266 UBXN2A WDFY3 ZPR1

Genes annotated directly: located in, IEA; ISS (5):
APP, SLC2A3, OPRM1, KCNB1, NPPA

GO term: perikaryon
The portion of the cell soma (neuronal cell body) that excludes the nucleus.
Identifier: GO:0043204
Parent terms: is a cellular anatomical structure; part of neuronal cell body
